# CENPBD1 (CENPB DNA-binding domain containing 1, pseudogene)

Organism: Homo sapiens
Source: ChEA3 tissue library, lung
Content: genes co-expressed with the factor in samples of this tissue

Co-expressed genes (300):
RIOX1, OR7E13P, EEF1DP2, POLDIP2, E2F4, SYNJ2BP-COX16, LRRC77P, OVCA2, SERHL2, PCBP2P1, PTCHD3P1, UBXN8, VPS11, RP11-686G8.1, RP11-343C2.7, PFN1P8, ZBTB45P1, RP11-505K9.4, AC090774.2, C3orf85, ULK4P2, FAM25A, RP11-382B18.5, AC243587.1, HMGN2P5,
SPNS1, CDRT15, RP11-213G2.1, GS1-124K5.8, RPS9P1, RP11-727A23.1, ALX3, RP11-193F5.4, RP11-403I13.4, TRIM26BP, RP11-672F9.1, RP11-15B24.3, BCRP1, OR6U2P, PFN1P4, RP11-27I1.4, FAM25BP, FXYD6-FXYD2, CSPG4P13, CTD-2285G11.1, GOLGA8M, RP11-346J10.2, DEFB109B, AC055876.1, CCL27,
GPAA1P1, AL450992.6, RP11-131M6.1, RP11-508N22.9, SPINK7, CDRT15P1, RP11-741G21.1, RP11-551L14.8, RP11-84A14.6, LGALS9DP, AGAP10P, RP13-210D15.4, AC131097.4, CTC-312O10.2, ANOS2P, IFITM4P, RP11-402G3.5, C1QTNF9B, RP13-228J13.10, OR7E101P, SLC25A18, RP11-727A23.8, CYP4A26P, CLDN34, ENPP7P7,
ST3GAL1P1, HCG22, MRPL35P3, OR5BK1P, NIPA2P1, RP11-1281K21.2, AC010642.2, NOL12, XX-FW81066F1.2, AC005779.2, BMS1P21, OR6E1P, BMS1P7, RP1-172H20.4, RP11-752G15.4, FAM74A3, GPR79P, RP11-236F9.2, PDZK1P1, RP11-690I21.3, RP11-644F5.15, COX7BP2, RP11-586K12.13, REG3G, RP13-644M16.4,
BTNL10P, RP3-511B24.5, PTP4A1P6, RP11-613H2.1, RP11-123K3.4, CH17-478G19.2, GRIFIN, AC023908.1, LA16C-306E5.2, RP11-481L19.3, AC007272.3, RP11-322N21.2, AC018804.6, SMURF2P1, RP5-937E21.8, PGBD4P3, AQP2, SIGLEC22P, PFN1P3, ULK4P3, FAM86FP, RP13-210D15.9, OR52H2P, FAM238A, AC213203.1,
TSSK2, RP11-481L19.2, OR2A42, FAM151A, PFN1P6, RPSAP41, OOSP1, RP11-343C2.9, ULK4P1, MED28P8, ETDB, AC093063.2, AC073464.7, OR5BA1P, RP11-477J21.2, FUT4, SULT1A3, RP11-402G3.3, ADAM21, OR10AB1P, RP11-166N6.3, RPL23AP51, AGAP13P, AC073135.8, CICP6,
AC009120.3, RP11-192N10.2, RP4-614O4.11, CSPG4P5, LY6L, CSNK2A3, RP11-404P21.9, RP11-453E17.3, RP11-100G15.12, OR5E1P, RP11-392E22.5, RP11-605P22.1, RP11-848G14.2, RPL23AP34, CCDC196, RP11-403I13.9, OR8T1P, ENPP7P5, RNF2P1, KRT18P60, AC114737.3, PPP1R2P4, OR5BT1P, GKN3P, RBBP4P2,
OR52V1P, AC027682.1, RP11-645C24.4, OR56B4, BRD3OS, CTD-2649C14.1, DPPA2P4, ACSM5P1, RP11-303G3.6, RP11-368M16.7, CTD-2313N18.7, WASHC2FP, ZP3RP, CTC-250P20.2, RP11-1305N21.3, NUP210P3, BP-2171C21.2, RP11-250H24.2, FGF7P2, PINK1, SAPCD1, TUBA3E, UBE2Q2P11, IGHE, AC004381.8,
TDH, ADSL, PLGLA, RP11-182J1.14, RP11-340E6.1, RP11-77K12.5, C14orf180, RHOXF1P1, RP11-986G18.3, TUBA1B, UGT2B10, RPS21P4, SNX18P26, RNASE2, AL135791.1, MYH7, RNF186, ENPP7P4, RP11-157L3.6, ANKRD62P1, CTD-2547E10.6, KRT8P47, TUBA3D, HOXA6, SPTLC1P1,
MEI4, RP11-274B21.13, RP11-403P17.5, OR2A1, MYG1, KRTAP5-2, RP11-795F19.5, AC007283.4, RP11-111F5.5, PDE4DIPP4, MGAT2, SPATA20P1, MBL3P, RP11-576N17.3, CYP4F25P, FAM91A3P, CTD-2574D22.6, RP11-369J21.13, SVIL2P, RP11-23J9.7, RP11-23J9.6, RP11-702H23.2, RP11-506K19.1, RP11-113C12.4, ZNF550,
SMIM10L2B, C5orf67, PCBP2, SLC25A34, YTHDF3, SORD2P, AC018735.1, BMS1P3, HAND2, RPL23AP53, VENTXP6, PLGLB2, RP5-1173I20.1, OR4B2P, PSPC1P1, CH17-385C13.2, TRIOBP, IRF5P1, HMGN2P38, ZNF705A, RP11-231C14.6, RP4-665N4.4, RP11-262H14.11, AC007389.1, RP11-74M13.5,
TSSK1B, RPL23AP64, DFFBP1, AC092835.2, RP11-322E11.6, HOXA7, OR56A7P, DEFB109A, AC005041.11, RP11-141C7.2, RP5-1125M8.3, RP11-1221G12.2, PSMD7, RCN1, PPP1R2P6, AP005242.1, SUGT1P1, LGALS17A, GPR146, GJA9, RP11-6L6.2, AL365273.1, LINC02881, RP11-497H16.7, TRGV1
